ASCL5 (achaete-scute family bHLH transcription factor 5)
Homo sapiens, ChEA3 tissue library, adipose

Content: genes co-expressed with the factor in samples of this tissue

Co-expressed genes (300):
RPL7P52, BTBD17, FSD2, PHOX2A, KCNG3, IFITM9P, SPACA1, SUMO2P6, ARTN, RP1-203P18.1, CTD-2353N24.1, RP11-345J4.3, IFNA5, CBX3P1, PGAM1P5, TMPRSS11A, IPMKP1, RPL7P39, CTD-2110K23.1, CTC-311G1.1, RP11-560B16.5, C19orf48P, FCF1P3, RP11-422P24.9, NPM1P32,
RP11-59H7.1, MARK3P1, CACYBPP1, CTC-571O20.1, RP11-584P21.4, RP11-347C12.3, RP11-172F4.2, RP11-646I19.1, RP11-270F18.2, RP11-504P24.5, RP11-885L14.1, CCDC74BP1, AC007229.3, RPS7P5, PTPN2P1, HSF5, POM121L14P, RP11-263K19.8, BANF1P3, PRELID3BP4, RPL17P33, RP11-514O12.4, GSTA9P, AC079922.2, RP4-566D2.1,
RP11-17E4.1, RP11-346C16.2, FTLP1, RP11-20I23.3, RP11-468E2.6, RPEP3, DKC1, AC011406.2, MTND4LP30, ELOA3BP, NPM1P34, HSFY1, HNRNPA1P15, YRDCP1, RP11-302B13.5, RP11-803B1.2, SMURF2, CA15P1, RP11-20O24.1, RPS24P8, CAGE1, RP11-47G11.2, RP11-476C8.2, RPL15P20, OSTCP8,
RP11-209A2.1, HNRNPA1P73, RBM43P1, RP11-270C12.3, NBPF17P, GRK7, OXGR1, RP11-249L21.4, MS4A5, PGBP, RP11-473O4.1, AC138645.2, RP11-182I10.1, PGAM1P11, ZG16, RETN, RBM22P4, KRT36, DUTP1, UBE2V1P2, GLYATL1P1, RP11-564A8.4, SAPCD2P3, RP11-874G11.1, RP4-687K1.2,
ASIP, HSPD1P16, RPS2P4, RPL21, ADAM21P1, TEX11, RANBP1, GAPDHP76, SETP4, RP13-128O4.3, RP11-390P2.2, RP11-460G11.2, CSKMT, RP11-296P7.4, RP11-11M20.2, LCN1P1, RP11-10L12.2, DDX55P1, MTND1P11, RP11-292B8.2, RPL7P36, RP4-633I8.3, PMS2P11, PSG10P, AC068044.1,
H3C9P, TMEM74, COX6CP1, RP11-80I15.1, RP11-624D20.1, RP11-687F6.4, TMPRSS11D, SYT9, TMEM45B, KHDC1, EIF4A2P4, AC073551.1, TRO, CTD-2522E6.4, PPP1R27, RPL23A, RP11-618P17.4, NANOGNB, AC008280.3, RP11-449H3.1, EIF2S2P5, DUXA, RP11-225N10.3, RPL23AP23, GNL3LP1,
KLHL2P1, RP11-378J18.6, RP11-315D13.1, MRPL37P1, RP11-766H1.1, TMPRSS15, ARHGAP42P5, LRRC18, HOATZ, ZNF969P, CTC-325H20.7, RP11-834C11.12, TEX101, CTD-2550O8.5, RP11-384B12.3, RP11-361M10.3, GAPDHP68, GDI2P2, RBMX, RPL15P18, RAD17P2, INSL3, AL034550.1, SUGT1P2, NLRP8,
RPL13, MKRN2OS, RP11-468O2.1, RP11-570G20.1, SLCO5A1, ZNF322P1, RAD21L1, ZNF355P, PGPEP1L, EFCAB8, RP11-36C20.1, TBC1D26, FTH1P16, RP11-295B17.6, PGBD5, GNAQP1, XXBAC-BPG32J3.22, CHRNA3, ANKRD36BP1, ELAVL4, CTD-2192J16.20, NPM1P14, TM4SF19-DYNLT2B, STARD6, FAM3B,
ZSCAN4, NEURL3, NPM1P33, NIP7P3, MTND5P14, RP11-357G3.1, RP5-1099D15.1, CDK18, NKX2-3, METTL21AP1, BNIP3P40, RASL10A, CTD-2207O23.12, BPI, RWDD4P1, CSNK1A1P1, HNF1A, RP11-497H16.7, RP1-199J3.5, BLTP3A, TMEM107, PTPRH, CDCA4P4, OR51F2, SLC36A3,
CH17-8C20.5, CDK5R1, GDF7, QRSL1P3, NOP53, EEF1B2P1, SBK3, PLCH2, REG3A, RPL17-C18orf32, FTH1P1, DMBT1L1, CYP2W1, UGT2A3, GCNT7, CYP17A1, F11, USP9YP3, TAF1D, ZNF710, RP11-668G10.2, SEC13P1, TMED6, RP11-95J11.1, AC124914.3,
SLC46A2, FLT3, TRIM17, SAMD11P1, AC136289.1, RPL3, GAPDHP72, RP4-635A23.3, HNRNPA1P14, RPL13A, DPP9, MST1L, RNF186, AD000671.6, ABCG5, ARSL, CDH1, ZNF638, GPR37L1, SCN10A, AC108925.1, APOC4, AC006033.22, RPSAP6, NOP58,
C20orf204, UGT2B15, EEF1A1P4, ADARB2, SAXO1, RNASEK-C17orf49, TBC1D3B, BMP8B, GS1-165B14.2, RAMACL, KCNQ1, RP11-216L13.17, RP1-131F15.2, FXYD2, NUDT10, PTCHD3P3, ELF3, SLC38A3, PRSS3, MAPK8IP1, RPS9P1, PPP2R2D, AC109829.2, GRAMD1A, CTC-359D24.3
